# regulation of long-term synaptic depression

Organism: Canis lupus familiaris
Source: Gene Ontology annotations
Aspect: biological process
Evidence codes: IEA electronic annotation

Any process that modulates the frequency, rate or extent of long term synaptic depression.

Genes annotated directly (3):
- IQSEC2 (IQ motif and Sec7 domain ArfGEF 2): involved in, IEA
- ARC (activity regulated cytoskeleton associated protein): involved in, IEA
- SHANK3 (SH3 and multiple ankyrin repeat domains 3): involved in, IEA

Further genes annotated to more specific terms (3):
GRID2, CBLN1, KCNB1

Identifier: GO:1900452
Synonyms: regulation of long term synaptic depression
Parent terms: is a regulation of synaptic plasticity
Regulates: regulates long-term synaptic depression
Child terms with annotated genes: positive regulation of long-term synaptic depression (3)
